Organism: Homo sapiens
Source: Harmonizome dataset Allen Brain Atlas Adult Human Brain Tissue Gene Expression Profiles
Set type: tissue
Association: gene-tissue associations by differential expression of gene across tissues
Measurement: gene expression by microarray

High expression (213):
ZBTB7C, DRC5, COA7, FKBP8, LOC389332, UPP2, RNF215, NTNG2, UCMA, ZNF513, LSP1, RAD51D, TRMT2B, PI4KAP2, KDM7A-DT, PCDHB12, HHIPL2, ZER1, PRDM15, COA8, FHL3, STK16, OVOL2, NAT14, SLC29A4P1,
PGPEP1L, SFXN5, PNMA2, CETN4P, RGS12, TNFRSF4, EMID1, RMI2, NR2F1, RASA4CP, PDZD4, SLC6A20, TWIST1, TNNT1, ARHGAP35, ENSA, BRI3BP, TMEM132A, PITPNM3, SEMA6B, PRCC, NR1H3, CYTH3, STIM1, LDB1,
SNX11, YLPM1, FLJ38668, GYPE, GSK3A, PPP1R13B, CYP1A1, PROSER3, LRFN3, KCNJ9, FBXO41, OR1N2, TCEAL5, NANOS3, C1R, TNFRSF11A, ADRB1, PPP1R26, LRRC24, CYB5R5, SPATS2, ZNF689, OLFML2B, ZNF628, PRPF40B,
POLR3A, GRIN1, USP49, ARPC5L, H4C12, PIK3R2, SLC35E1, SPRYD3, BFSP1, NCAM1-AS1, EVL, BRD3, PP12613, RNF121, CD52, IGHG4, SSBP3, ABLIM2, ACOT2, PPM1K, HABP2, DIO2, RGP1, BTBD9, COQ7,
ISLR, ZNF697, NOVA2, HIVEP3, FAM228A, ESS2, HS6ST1, ATP6V0A1, PGAP3, ZNF425, PNMA8A, NUMBL, WIZ, HMGA1, MOAP1, CCL4, FREM3, RAB6B, ADGRB1, BEND4, TPO, CFAP157, PID1, TNFSF12, RGR,
PRKAR1B, AP1S1, TEX47, MAP6, LMTK3, MGAT5B, FAM110C, SEPTIN11, CEP170B, YWHAH-AS1, H4C11, GLYR1, PRKN, TAF8, SNRPGP15, LOC100287590, P2RX5, SLC22A10, CYP1B1, CDK1, PLPBP, NRSN2, LINC00622, DLST, FBXW11,
GPC1, L1CAM, DZIP1, DCSTAMP, ADTRP, SPATA33, LYZL4, INSYN1, LRRC57, MAPK11, PPP1R9B, C12orf43, EFCAB6, ARL10, NTRK3, HGF, NPPA, DNPH1, BCL2L2, ALDH3A1, RAP1GAP2, TLN2, MORN3, CLDN10, ISY1,
INPP4A, GPRIN1, SYT5, COL5A3, CCL1, CSPG5, ZNF771, ERC2-IT1, WIPI2, ADD1, CDK5R1, LOC646548, OTUD5, CMBL, GGN, ADAP1, LY86-AS1, PIP4K2B, MRPL42P5, DTL, TAF7L, SHANK1, ZNF215, CCL28, TCAP,
EXTL3, ZNF512B, TAF15, PFDN6, LOC399815, RTN4RL2, CCDC124, GRIN3A, PAK1, CSRNP2, NBL1, GNB1, TADA3

Low expression (638):
ACP4, SERTAD3, TAS2R1, ARFIP1, NUDT13, NPY4R, TYMSOS, LOC389834, GPR15, OIP5, NLRP6, OR4F3, APIP, MIR17HG, CREB3L4, MTFR1, GGT3P, CIMIP7, ZBTB33, TPRKB, UGT1A9, ARL6IP6, LOC100287049, FBXO24, IL31,
USP3, KDF1, ALKBH1, POLE2, ACTL6A, GNAI3, IFNA1, LOC728175, HAGLR, EQTN, PDZK1, TDRD3, DIABLO, POT1, C10orf53, ZFYVE16, WWP1, IGSF5, DKFZP434F142, RIMOC1, MCM9, AFG2A, FLNB, KRT4, CCP110,
NAA16, ARHGEF37, MAB21L3, SLC14A2, TBC1D12, SLC25A2, OR5K3, CD300LB, ATP10B, PTPN12, SOCS6, C5orf15, AP4E1, ZNF227, ZNF678, HOXD8, ZNF812P, C11orf52, OR13C4, PLPP6, ZNF442, MARS2, FOXN2, TYMS, FAM107B,
TASL, SLC16A4, SLED1, SRSF3, UTP15, SH2D6, FTMT, RHNO1, SOS2, CPA4, CDX1, MCM5, GBGT1, EPPK1, TPT1P9, SPATA31J1, EMC2, TM6SF2, FNTA, PEAR1, NBPF1, TALDO1, ADAMDEC1, ESM1, PTCRA,
AK2, MIPEP, UGT3A1, OR14C36, LRG1, HHIP-AS1, KRTAP2-1, KCNJ5-AS1, ZNF404, EIF5B, HCG22, NME8, GGTLC2, ODR4, OR10V1, LRRC37A16P, ZNF630, TMEM87A, SERPINA3, ACSL1, IFNA16, SLC4A5, DDX11L2, REEP3, MS4A6A,
C22orf46P, OR2T33, RTTN, GZMH, OTULIN, FAM178B, MTHFSD, ZNF225, TMEM38B, FAR1, SPPL2C, HAUS6, CCNE2, PBRM1, ADRB3, TMEM165, SLC22A25, SAMD10, CEP44, UEVLD, HRCT1, NR5A2, AKR1B10P1, OR13A1, CD1B,
IP6K3, LMAN1L, SMCR5, CHST3, TICAM2, INTS13, SUPT20HL1, AMELY, SSR1, AK9, GBA3, LINC00334, CDC25A, ZNF24, CD2AP, LOC100132977, EEF2K, ZNF479, PRIMA1, MLH3, SLC4A2, CABP4, GAFA1, SHISA3, DLK1,
CHIA, CLMN, MYBL1, DARS2, KRT8P41, IRF2BP2, NUAK2, CDK5RAP2, GPN3, ZBTB3, PBOV1, USP54, MAP4K5, EFCAB12, ZNF799, HSPA6, LOC100288560, SLC46A3, TSACC, IL6ST, UBA6, PSMC3IP, PDCL, PLXNB3, CMPK1,
CENPQ, SWSAP1, ZNF114, IL9R, LOC644135, TCF12, TTC7A, ATG4C, STXBP3, CD300A, ANGPT4, SLC67A2, EFNA1, TMEM41B, LACTBL1, CFAP97, WASHC4, SMC4, TEX101, ANKRD13A, CNMD, CDC42EP1, PIP, CMKLR2, ZSCAN20,
FLJ37201, KRTAP3-1, FZD6, RIPPLY3, SRSF1, CARF, KLHL7, ZNF28, OR2AT4, NMD3, TMC7, THADA, SLC6A5, MS4A4A, TARS3, PDCD4, TTC4, SYNE3, ABI3, NCAPH, CFL2, LILRP2, KISS1, ZNHIT1, LOC728100,
ZNF705D, CRYAB, PANX3, VCAN, ARID2, TMCC3, MAP7, HMGB4, MMS22L, SMARCD2, LINC01002, SNHG7, ADORA3, ALG2, TSHB, CHI3L2, UVSSA, SELENOP, PTCD3, MYO3A, GDPD4, VEZF1, SLCO3A1, KRTAP5-4, TGFA,
POC5, GSN, ZNF761, FAM3B, PRM1, PCDHA8, OR4D2, SHH, CLIP4, TPT1P8, PRIMPOL, ZNF274, TANC1, CELA2A, POLR1F, TARS1, LOC645195, LCE6A, STK26, FOXR1, TLX3, KIAA1958, CLDN7, TNF, LPXN,
PIGV, CLDN16, ATG3, LINC01061, EDDM3A, WBP4, NADSYN1, ZNF708, SLF2, ABCE1, RNASE13, CYP11B1, PSG11, PAIP2B, DLEU1, FAIM, MMP9, ARIH2OS, MTSS1, DDX18, KRTAP10-3, MYOT, LOC100130938, NAA15, BAZ2B,
OR52N2, SEC61A2, PLPP2, DNAJC22, POC1B, SIX6, ZNF623, VPS4B, MINDY1, DUSP16, KRTAP10-12, C8orf74, CDNF, CLK1, IRF2, SSB, JPT2, RAP1B, FLJ13224, ZNF840P, TRIM74, COX6B2, ZNF473, ABCD3, PLEK,
AURKA, LOC100128416, TIPARP, PEX11G, SLC25A13, ZNF295-AS1, HFM1, ARVP6125, FANCB, RUFY3, TREM2, TLR1, SOFU1, ATAD2B, PNPLA5, SIX5, SEMA6A, MAP1LC3C, CABP5, MYL11, ABRAXAS1, CTNNA3, CLEC4M, LOC100131582, ZFPM1,
COXFA4L3, CCNG1, LOC339059, TAAR8, JKAMP, COL6A3, HLA-DQB2, C11orf42, HNF1A, PDCD1, ADAM6, USP16, SLC6A19, IVNS1ABP, SGCE, CALCA, RPL23AP82, TRPV5, OR2A14, CLEC7A, KRTAP5-7, CCDC142, RRM2, RASSF2, TAGAP,
DST, NCSTN, TMEM64, ITGB2, FCAMR, AXDND1, ASF1A, SENP7, OR8B12, GLYATL1P4, LPIN3, ZFP90, PSEN1, LGR5, ZNF823, NAPSB, TMEM39A, TRIM42, CASP14, ABHD17B, ZNF792, LINC01554, TEKT4P2, SLC66A1, LINC03122,
SLAIN1, PARN, OSCAR, AAR2, ZBTB1, CERS2, CD72, RELT, ZBTB7B, TMEM273, MEGF10, ANKRD31, BHLHE41, EIF3M, CENPU, CCDC122, DIP2B, SENP6, OR4A47, DDX43, ALOX5, BLZF1, NCR2, F9, DBNDD2,
RFC1, PHKA2, HK2, TTC31, ZNF56P, PRELID3B, ZNF383, TASOR, BMPR1A, BBX, SLIRP-OT1, POLR1HASP, SPATA32, DBX1, SYNGR2, LRRC52, ZNF99, OMA1, BORA, CHST6, LSMEM2, ERLN, NEK1, RNF130, SLC18A1,
PRDX3, PRSS56, S1PR2, LCE2D, ORM2, KRT78, SIX3, ASCC2, AGBL3, OR2A12, ZNF484, STAT5A, C12orf60, VAMP5, TGIF2LY, ANKRD40CL, PIM3, USP41P, TEX46, NEDD1, TMEM278, FAM225B, SPP1, SCP2, CNDP1,
NHEJ1, SLC16A11, ESCO1, RARA, RPS26, DCAF17, SGO2, LINC00847, TMEM125, ZDHHC6, MON2, GLTPD2, SYPL1, ATP8B3, SLC5A12, ZNF596, FA2H, TMEM102, FHIP2B, MYO1H, FBXO8, ZNF652, MAP6D1, CDIN1, TAAR5,
NKX6-1, KIF2C, BNIPL, ACP6, LINC00574, ATL3, GKN1, HPN, STAG1, LOC646890, PAXBP1, IRF5, ROCK1, SPINT3, FRYL, HOMEZ, C18orf15, ANAPC10, PXK, C9orf85, RNF114, FAM209A, ST18, PRIM2, LINC00602,
LRRC1, POLR2M, SPDYE2, KLF14, GINS4, NUB1, GREM1, STAG2, ELMOD3, TBC1D15, GIN1, CTSV, MRAP, FAM221A, DIRC1, HIF1A, TMEM106B, RAI14, FOXD2, TSPAN15, SMIM15, ZNF518A, ARID4B, KLHDC7B, DHRS13,
LOC100131564, SMTNL1, TLR2, TMEM150A, TROAP, PEX12, TLR10, SMR3A, TAS2R20, ST6GALNAC2, ICMT, ELOVL7, TTC32, TRIM47, IL27, NLRC5, PDPN, YIPF4, PLEKHA8P1, SLC45A3, HPS3, SCP2D1-AS1, LINGO3, ZMYM1, DSEL,
PWAR5, ZSWIM8, NAIP, DPY19L4, L3MBTL2, ZNF443, KRTAP1-3, OR2W3, KCNJ5, STN1, OSTCP2, SSU72P1, MTERF3, MYF6, ZNF664, ZDHHC20, MKLN1, GPT, GARRE1, GPBP1L1, ARHGEF15, KTN1, TRIM2, ADAMTSL4-AS1, LSM14A,
LOC100131170, PPFIBP2, PDIA4, OSTC, FLYWCH2, HOXD9, FAM225A, SLC25A21-AS1, KRTAP10-9, H3C11, HEATR5B, XCR1, SOCS4

Set: long insular gyri, right
